Organism: Homo sapiens
Source: Human Phenotype Ontology gene annotations

Genes with this phenotype in their diseases (19):
- B3GALT6 (beta-1,3-galactosyltransferase 6): Ehlers-Danlos syndrome, spondylodysplastic type, 2 (OMIM:615349, 4/4); spondyloepimetaphyseal dysplasia with joint laxity, type 1, with or without fractures (OMIM:271640, 2/5)
- CBL (Cbl proto-oncogene): CBL-related disorder (OMIM:613563, 1/3)
- COL1A1 (collagen type I alpha 1 chain): osteogenesis imperfecta type 1 (OMIM:166200, 1/1)
- COL3A1 (collagen type III alpha 1 chain): autosomal dominant Ehlers-Danlos syndrome, vascular type (OMIM:130050, 2/2)
- COL6A2 (collagen type VI alpha 2 chain): Ullrich congenital muscular dystrophy 1B (OMIM:620727, 7/7)
- COMP (cartilage oligomeric matrix protein): Multiple epiphyseal dysplasia type 1 (ORPHA:93308, occasional)
- CSGALNACT1 (chondroitin sulfate N-acetylgalactosaminyltransferase 1): skeletal dysplasia, mild, with joint laxity and advanced bone age (OMIM:618870, 1/1)
- ERI1 (exoribonuclease 1): spondyloepimetaphyseal dysplasia, Guo-Campeau type (OMIM:620663, 2/2)
- ESAM (endothelial cell adhesion molecule): neurodevelopmental disorder with intracranial hemorrhage, seizures, and spasticity (OMIM:620371, 2/2)
- HIVEP2 (HIVEP zinc finger 2): intellectual developmental disorder, autosomal dominant 43 (OMIM:616977, 1/1)
- HYAL1 (hyaluronidase 1): mucopolysaccharidosis type 9 (OMIM:601492, 1/3)
- NLRP1 (NLR family pyrin domain containing 1): corneal intraepithelial dyskeratosis-palmoplantar hyperkeratosis-laryngeal dyskeratosis syndrome (OMIM:615225, 1/1)
- P4HTM (prolyl 4-hydroxylase, transmembrane): HIDEA syndrome (ORPHA:436141, obligate)
- PPIB (peptidylprolyl isomerase B): osteogenesis imperfecta type 9 (OMIM:259440, 1/1)
- PROKR2 (prokineticin receptor 2): hypogonadotropic hypogonadism 3 with or without anosmia (OMIM:244200, 1/10)
- RAB3GAP2 (RAB3 GTPase activating non-catalytic protein subunit 2): Martsolf syndrome 1 (OMIM:212720, 2/2)
- RNF13 (ring finger protein 13): RNF13-related severe early-onset epileptic encephalopathy (ORPHA:544503, occasional)
- SLC13A1 (solute carrier family 13 member 1): hyposulfatemia with skeletal dysplasia (OMIM:621654, 1/1)
- YY1 (YY1 transcription factor): Gabriele-de Vries syndrome (ORPHA:506358, occasional); Gabriele de Vries syndrome (OMIM:617557, 2/10)

Further genes annotated to more specific terms (32):
COL1A2, TMCO1, NFASC, KRAS, LMX1B, COL12A1, MED12, OTUD6B, SMS, HDAC4, PKDCC, MAP2K2, BRAF, COL5A1, RPS6KA3, ASAH1, IFITM5, PLAA, SP7, KCNH1, PTDSS1, PRR12, ZFX, HRAS, GORAB,
FBN1, COL6A3, PIGG, FGD1, MAP2K1, GNB2, COL6A1

Phenotype: Finger joint hypermobility
Identifier: HP:0006094
Synonyms: Increased mobility in finger joint
Parent terms: is a Abnormal finger morphology; is a Abnormality of hand joint mobility; is a Small joint hypermobility
Child terms with annotated genes: Hyperextensibility of the finger joints (29); Increased laxity of fingers (5)
